Organism: Homo sapiens
Source: Enrichr library Rare Diseases GeneRIF Gene Lists
Set type: genes associated with a disease
Resource: https://www.ncbi.nlm.nih.gov/gene/about-generif

Genes (113):
ABCA1, ABCB11, ABCG1, ABCG5, ABCG8, AKT1, ANXA6, APOA1, APOA5, APOE, APP, ARF6, ASAH1, ATAD3A, ATAD3B, ATAD3C, ATG9A, ATP6V1H, ATP7B, BACE1, BAX, BDNF, CALB1, CCL18, CFTR,
CHIT1, CSTB, CTNS, CTSB, CTSD, CTSL, CYB5R3, DCTN1, ETV5, FAIM2, FAS, FLOT1, FLOT2, FOS, FTO, GAA, GALC, GBA1, GGA1, GLA, GM2A, GNMT, GNPDA2, GNPTAB, GPNMB,
GRN, HMGCR, HNF1A, HSF1, HSPA8, IDUA, IL6, INSR, KCTD15, KIR3DL1, LAMP1, LAMP2, LDLR, LY96, MAF, MAPK1, MAPT, MBTPS1, MC4R, MCOLN1, MRC1, MTCH2, MTOR, NEGR1, NFE2L2,
NPC1, NPC1L1, NPC2, OSBPL1A, PDCD6IP, PKHD1, PRKCA, PRKCB, PRKCE, PRL, PTCH1, PTER, PTGS1, RAB4A, RAB7A, RAB8A, RAB9A, RILP, SCARB1, SEC16B, SH2B1, SHH, SLC26A5, SMPD1, SMPDL3A,
SPHK1, SREBF1, SREBF2, STARD3, STX3, TARDBP, TERT, TLR4, TMEM18, TMEM97, TP73, VEGFA, VIM

Gene set: Niemann-Pick disease
